Relations of Homo sapiens POTEJ in curated interaction databases, through Pathway Commons

POTEJ interacts with ACE2 (BioGRID) [PMID 34709727]; ACTC1 (BioGRID) [PMID 30890647]; ADAR (BioGRID) [PMID 32433965]; ADARB1 (BioGRID) [PMID 32433965]; ANLN (BioGRID) [PMID 31586073]; AURKB (BioGRID) [PMID 31586073]; BCL7A (IntAct/BioGRID) [PMID 28514442, 33961781]; CAP2 (BioGRID) [PMID 33961781]; CAT (IntAct/BioGRID) [PMID 29568061]; CFTR (IntAct) [PMID 29924966, 31324722]; CIT (BioGRID) [PMID 31586073]; CTBP1 (IntAct) [PMID 31041561]; CUL9 (BioGRID) [PMID 31343991]; DDX24 (BioGRID) [PMID 35831314]; DPP4 (BioGRID) [PMID 34709727]; ECT2 (BioGRID) [PMID 31586073]; EIF4A3 (BioGRID) [PMID 23084401]; ESR2 (BioGRID) [PMID 29509190]; HDLBP (BioGRID) [PMID 36244648]; HEXIM1 (BioGRID) [PMID 29845934]; INSR (IntAct/BioGRID) [PMID 35384245]; KIF14 (BioGRID) [PMID 31586073]; KIF20A (BioGRID) [PMID 31586073]; LARP7 (BioGRID) [PMID 29845934]; LGR4 (BioGRID) [PMID 24639526].
POTEJ interacts with MAGOH (BioGRID) [PMID 23084401]; MEPCE (BioGRID) [PMID 29845934]; MYC (BioGRID) [PMID 35013218]; NDN (IntAct/BioGRID) [PMID 32529326]; NMRAL1 (BioGRID) [PMID 31796584]; NR3C1 (BioGRID) [PMID 31182584]; NUPR1 (BioGRID) [PMID 32780723]; PFN3 (BioGRID) [PMID 33961781]; PRC1 (BioGRID) [PMID 31586073]; RAF1 (BioGRID) [PMID 36244648]; RELA (BioGRID) [PMID 25331947]; RHOBTB2 (BioGRID) [PMID 31871319]; RIN3 (IntAct/BioGRID) [PMID 32552912]; TFCP2 (BioGRID) [PMID 31501420]; TRIM37 (BioGRID) [PMID 33194618]; VARS2 (BioGRID) [PMID 35831314]; YAP1 (BioGRID) [PMID 31501420].